ATP5MC2 (Homo sapiens): relations recorded in curated interaction databases

ATP5MC2 interacts with ATP13A2 (IntAct/BioGRID) [PMID 22645275]; CYSLTR2 (IntAct/BioGRID) [PMID 28298427]; MAX (BIND) [PMID 12808131]; MYC (BIND) [PMID 12808131]; OR5H1 (BioGRID) [PMID 33961781]; TAF1 (BIND) [PMID 12808131]; TDP2 (IntAct/BioGRID) [PMID 21988832]; UBE2M (BioGRID) [PMID 28581483]; XRN1 (BioGRID) [PMID 15231747].
ATP5MC2 is in a complex with ATP5F1A (IntAct) [PMID 14681455, 25938092, 26297831]; ATP5F1B (IntAct) [PMID 14681455, 25938092, 26297831]; ATP5F1C (IntAct) [PMID 14681455, 25938092, 26297831]; ATP5F1D (IntAct) [PMID 14681455, 25938092, 26297831]; ATP5F1E (IntAct) [PMID 14681455, 25938092, 26297831]; ATP5F1EP2 (IntAct) [PMID 14681455, 25938092, 26297831]; ATP5MC1 (IntAct) [PMID 14681455, 25938092, 26297831]; ATP5MC3 (IntAct) [PMID 14681455, 25938092, 26297831]; ATP5ME (IntAct) [PMID 14681455, 25938092, 26297831]; ATP5MF (IntAct) [PMID 14681455, 25938092, 26297831]; ATP5MG (IntAct) [PMID 14681455, 25938092, 26297831]; ATP5MGL (IntAct) [PMID 14681455, 25938092, 26297831]; ATP5MJ (IntAct) [PMID 14681455, 25938092, 26297831]; ATP5MK (IntAct) [PMID 14681455, 25938092, 26297831]; ATP5PB (IntAct) [PMID 14681455, 25938092, 26297831]; ATP5PD (IntAct) [PMID 14681455, 25938092, 26297831]; ATP5PF (IntAct) [PMID 14681455, 25938092, 26297831]; ATP5PO (IntAct) [PMID 14681455, 25938092, 26297831]; MT-ATP6 (IntAct) [PMID 14681455, 25938092, 26297831]; MT-ATP8 (IntAct) [PMID 14681455, 25938092, 26297831].